Transcription factor: ZNF804B (zinc finger protein 804B)
Species: Homo sapiens
Database: ChEA3 tissue library, hematopoietic
Content: genes co-expressed with the factor in samples of this tissue

Co-expressed genes (300):
RP11-373F14.1, RPL23AP33, PRYP5, RP11-12P19.2, ATP5MC1P4, RP11-52I18.1, ZBTB45P1, AC068279.3, PVRIG2P, THPO, HMGN2P30, TRIM9, LINGO2, AC100821.1, RP11-383F6.1, RP11-101B14.4, RP11-468H14.1, ZBTB34, CTD-3093B17.2, TUSC1, MORF4L1P4, RP11-158O16.1, FXR2, HMGN2P34, RP3-415N12.1,
RP11-406H23.5, RP11-347H15.2, FGD1, FRS2, LAYN, TRANK1, HMGN2P41, PSEN1, FEM1B, EPS8, IPO7P1, MKRN3, LRRC77P, DNAJC19P6, RNF170, QTGAL, KDM5A, ACRV1, SPART, ZNF766, PRR13P5, PI4KB, SSH1, RP11-566K19.5, SMG1P7,
TCF24, RP11-141C7.2, SNRPCP10, YTHDF1, SELENOS, ANAPC13, ZNF436, ATP6V1G1P7, LRRTM2, PPP1R16B, PHF10, SCAPER, TPTE2P5, BMAL2, HMGN2P11, PLPP5, ZSWIM9, DUSP3, KRT18P8, HMGB3P7, KIAA1549L, HNRNPA1P3, SLC7A13, KRT17P7, STAM,
LDOC1, ZNF823, IL15, MARCHF5, CRYBG2, SAMD12, XPOTP1, CTD-3105H18.18, HNRNPH2, ZDHHC24, JAK1, RRAS2, RP11-91A18.1, MED12L, RCE1, GGTLC5P, TMEM94, RAD52, SIN3A, TTC22, AC145212.1, TSPAN33, NUDT18, GSTO3P, CTD-3035D6.1,
B3GALT1, MIDEAS, FRYL, DUS3L, TCF21, TNKS2, RAB11FIP2, AC097374.2, TXLNA, TMEM41B, WNT9A, MRPL50, RPL9P25, ZNF621, HCFC2, TRPC6, C1orf146, BZW1P2, RPL12P36, PZP2P, GPATCH4, TRIM37, RP11-665C16.1, OTUD3, TRIP10,
ARPC2, KRT18P37, TEX10, PLEKHS1, PFKFB2, ASIC2, ST13P13, RP4-597J3.1, ATP8B4, KRT17P5, PZP, KCNE3, ATIC, AL356289.1, DENND4A, PNPLA5, AC011380.8, P2RY12, IRF2BPL, RPS23P2, EPN3, LPAR6, RP11-119H12.4, XXCOS-LUCA11.5, HLA-DRB5,
KCNT1, ABTB3, IFTAP, PARK7, PLCB4, RILPL1, SNAPC5, ANGPT4, LAIR1, WASHC2EP, RP1-159M24.1, AC093106.6, CCDC81, PCDHAC1, FAM204A, SLC44A4, USE1, RANGRF, TRGVB, ATP6AP1L, PPP2R5E, LRRC43, PRDM8, COPS6, YPEL5P1,
EXOSC7, RPS2P2, HCCS, HNRNPH1P1, TMEM91, XAGE5, ARRDC3, OTUD7A, SLC67A2, RP11-592N21.1, PRCP, RP11-613M10.9, ADGRB3, XPOT, GTF2H4, KIAA0825, RNF217, BZW1, LRRC37A17P, RPL32P9, LZTS1, ETFRF1, TTC39A, CPNE8, TCTN3,
LIN7B, HLA-DMA, LGALS14, MISP, PEX5, PLXDC2, SLC25A12, TM2D3, PFN1P2, SYT15, ANKRD13A, GTF2F2, GOLT1B, RPL24P2, RP11-333A23.1, TEKT4P2, TMEM144, GREM2, SMIM11, CNGB1, VPS37A, ADAM5, RAB26, HAGHL, OLIG2,
CHCHD5, CH507-9B2.5, KIAA0232, NOG, CPN2, ZNF160, BOLA2P2, DUS2, LUZP2, CISD1, ARF5, RPL7P10, CLLU1, RP11-777J24.1, PCMTD1, ST3GAL6, RPL23AP64, KCNT2, API5P1, CYTL1, TMEM126A, ZNG1F, PCYOX1, CTA-963H5.5, CX3CL1,
ZNF185, RPEP6, FANCL, PDXDC2P, HMGN5, RAB39A, CYCSP23, TPTE2, EEF1B2, SOX10, THAP5, AGO3, SASH3, GATA3, ASB14, SAMD5, SETD9, AC110615.1, CFTR, C1GALT1P2, ARSB, ARHGAP44, GLA, YIPF5, ETAA1,
IL18R1, RP11-814M22.2, NBPF20, AC151960.1, HSFY1, ASGR1, COQ10A, SKIL, XAF1, AFTPH, UBE2Q2P2, HDAC5, PRELP, ATE1, MLANA, HAUS5, VWA7, RP11-56H16.1, FTLP6, AC129778.2, SIL1, LA16C-60G3.7, TMPOP2, RPL31P3, RPL13P2
